acute biphenotypic leukemia
Mus musculus, Alliance of Genome Resources disease annotations

An acute leukemia that is characterized by the occurrence of more than one type of leukemia at the same time resulting from either the occurrence of blasts which coexpress myeloid and T or B lineage antigens or concurrent B and T lineage antigens.

Identifier: DOID:9953
Synonyms: acute B and T cell leukemia; acute biphenotypic leukemias; acute lymphocytic leukemia, B and T cell; B and T cell acute lymphoblastic leukemia; B- and T-cell mixed leukemia; Hybrid Acute Leukemia
Parent terms: is a T-cell non-Hodgkin lymphoma; is a acute leukemia
Evidence codes: IEA electronic annotation

Associated genes (1):
- Dot1l (DOT1 like histone lysine methyltransferase): implicated via orthology, IEA based on DOT1L (Hsa)
